Set: distinctive
Species: Homo sapiens
Database: Harmonizome dataset GeneRIF Biological Term Annotations
Set type: biological term
Association: gene-biological term associations from literature-supported statements describing functions of genes
Measurement: association by literature curation

Genes (187):
ACTB, ADIPOQ, ADRB2, ALK, ALPL, APOA5, APOE, APP, ARL5A, ATIC, AURKA, AURKB, BEST1, BGN, BIRC3, BMI1, BRAF, BRCA2, CACNA1H, CBR3, CBX5, CD46, CD82, CDKL5, CDKN1A,
CHRNA4, CHRNA7, CHRNE, CIC, CNR2, COG5, COG7, COL2A1, COL4A1, COL4A5, COL8A2, CRB1, CREB1, CRHR2, CRYGD, CTNNB1, CUL4B, CXCL13, CYBB, CYGB, CYLD, CYP19A1, CYP3A4, CYP3A7, DACH1,
DCN, DCTN1, DDB1, DDB2, DLAT, DNMT3A, DNMT3L, DUSP23, DUX4L1, DYRK1A, EGF, ERAP1, ERAP2, ERCC2, ERCC4, FADS1, FADS2, FGFR3, FLT1, FOLH1, FOSB, FOXL2, GATAD2B, GHRL, GLI1,
GPNMB, GRK5, GSTT1, GZMM, HBB, HIF1A, HLA-A, HLA-B, HLA-DQB1, HLA-DRB1, HMBS, HRAS, HTR1A, IDH2, IFI16, IGF1, INS, IRF4, ISG20, ITGAL, ITGB1, JAK2, JAM3, JTB, JUNB,
KAT6A, KIT, KRAS, LARP6, LMNA, LMNB1, LMNB2, LVRN, LY75, MALT1, MDM2, MMP7, MTHFR, MTOR, NCOA1, NCOA2, NCOA3, NFKB1, NFKB2, NOTCH1, NOTCH2, NPM1, NPSA, NRAS, PAX5,
PAX8, PCDH19, PDGFRA, PDGFRB, PGK1, PGR, PML, PMS2, POLM, PPARG, PPP1R14B, PRDX1, PRDX2, PRKCA, PRKCB, PRKCD, PTEN, PTGER1, PTGS1, RAB41, RARRES2, RET, RHBDF2, RUNX1, RUNX1T1,
SCN1B, SCN4B, SDHB, SFTPD, SGCE, SHH, SIRPA, SLAMF1, SMAD1, SNX14, SOD1, SOX9, STAT5A, STK11, TBC1D4, TECTA, TERF2, TMEM43, TNFSF13B, TNRC6A, TP53, TRAF6, TRAPPC9, TRPM6, TRPM7,
TRPV5, TTR, UCN2, VCAN, VHL, VLDLR, WDR45, WNT10A, XIAP, XRCC1, YWHAQ, ZNF804A
